Gene set: synaptopodin
Organism: Homo sapiens
Source: Harmonizome dataset GeneRIF Biological Term Annotations
Set type: biological term
Association: gene-biological term associations from literature-supported statements describing functions of genes
Measurement: association by literature curation

Genes (13):
- MAGI1 (membrane associated guanylate kinase, WW and PDZ domain containing 1)
- HGF (hepatocyte growth factor)
- SYNPO (synaptopodin)
- RHOA (ras homolog family member A)
- ACTA1 (actin alpha 1, skeletal muscle)
- RHOD (ras homolog family member D)
- NPHS1 (NPHS1 adhesion molecule, nephrin)
- CD2AP (CD2 associated protein)
- ACTN4 (actinin alpha 4)
- KCNMA1 (potassium calcium-activated channel subfamily M alpha 1)
- PTPRU (protein tyrosine phosphatase receptor type U)
- PODXL (podocalyxin like)
- NPHS2 (NPHS2 stomatin family member, podocin)
